Disease: Myoclonus
Species: Rattus norvegicus
Database: Rat Genome Database disease ontology annotations
Description: Involuntary shock-like contractions, irregular in rhythm and amplitude, followed by relaxation, of a muscle or a group of muscles. This condition may be a feature of some CENTRAL NERVOUS SYSTEM DISEASES; (e.g., EPILEPSY, MYOCLONIC). Nocturnal myoclonus is the principal feature of the NOCTURNAL MYOCLONUS SYNDROME. (From Adams et al., Principles of Neurology, 6th ed, pp102-3).
Identifier: DOID:9007722
Synonyms: action myoclonus; eyelid myoclonus; Intention Myoclonus; lower extremity myoclonus; Myoclonic Jerk; Myoclonic Jerking
Parent terms: is a Dyskinesias
Child terms with annotated genes: Opsoclonus-Myoclonus Syndrome (2); Myoclonic Epilepsies (112); Neonatal Intractable Myoclonus (1); Familial Myoclonus (2)
Evidence codes: ISO sequence orthology

Genes annotated directly (60):
- Alg1 (ALG1, chitobiosyldiphosphodolichol beta-mannosyltransferase): ISO from ClinVar PMID:25741868
- Polg (DNA polymerase gamma, catalytic subunit): ISO from ClinVar PMID:11431686
- Scn8a (sodium voltage-gated channel alpha subunit 8): ISO from ClinVar PMID:25741868
- C1h19orf12 (similar to human chromosome 19 open reading frame 12): ISO from ClinVar PMID:21981780
- Adgrv1 (adhesion G protein-coupled receptor V1): ISO from ClinVar PMID:25741868
- Rnaseh2a (ribonuclease H2, subunit A): ISO from ClinVar PMID:17846997
- Cftr (CF transmembrane conductance regulator): ISO from ClinVar PMID:11186891
- Tubb2a (tubulin, beta 2A class IIa): ISO from ClinVar PMID:25741868
- Cacna1a (calcium voltage-gated channel subunit alpha1 A): ISO from ClinVar PMID:10024348
- Pla2g6 (phospholipase A2 group VI): ISO from ClinVar PMID:18799783
- Spop (speckle type BTB/POZ protein): ISO from ClinVar PMID:25741868
- Vars2 (valyl-tRNA synthetase 2, mitochondrial): ISO from ClinVar PMID:12345
- Gnaq (G protein subunit alpha q): ISO from ClinVar PMID:23656586
- Tango2 (transport and golgi organization 2 homolog): ISO from ClinVar PMID:26805781
- Chd2 (chromodomain helicase DNA binding protein 2): ISO from ClinVar PMID:25741868
- Ctsa (cathepsin A): ISO from ClinVar PMID:25741868
- Nus1 (NUS1 dehydrodolichyl diphosphate synthase subunit): ISO from ClinVar PMID:25741868
- Nsd2 (nuclear receptor binding SET domain protein 2): ISO from ClinVar PMID:25741868
- Ap4m1 (adaptor related protein complex 4 subunit mu 1): ISO from ClinVar PMID:17576681
- Snap29 (synaptosome associated protein 29): ISO from ClinVar PMID:15968592
- Gfer (growth factor, augmenter of liver regeneration): ISO from ClinVar PMID:25741868
- Nexmif (neurite extension and migration factor): ISO from ClinVar PMID:23615299
- Tnxb (tenascin XB): ISO from ClinVar PMID:25741868
- Frmd5 (FERM domain containing 5): ISO from ClinVar PMID:25741868
- Ndufv1 (NADH:ubiquinone oxidoreductase core subunit V1): ISO from ClinVar PMID:23631824
- Kmt2b (lysine methyltransferase 2B): ISO from ClinVar PMID:32581362
- Kcnq2 (potassium voltage-gated channel subfamily Q member 2): ISO from ClinVar PMID:25741868
- Pnkp (polynucleotide kinase 3'-phosphatase): ISO from ClinVar PMID:17576681
- Grin2a (glutamate ionotropic receptor NMDA type subunit 2A): ISO from ClinVar PMID:25741868
- Polr3a (RNA polymerase III subunit A): ISO from ClinVar PMID:16199547
- Slc25a46 (solute carrier family 25, member 46): ISO from ClinVar PMID:25741868
- Mecp2 (methyl CpG binding protein 2): ISO from ClinVar PMID:12081720; ISO from CTD PMID:19559301
- Ryr2 (ryanodine receptor 2): ISO from ClinVar PMID:25741868
- Mre11 (MRE11 double strand break repair nuclease): ISO from ClinVar PMID:23080121
- Adsl (adenylosuccinate lyase): ISO from ClinVar PMID:12368987
- Hibch (3-hydroxyisobutyryl-CoA hydrolase): ISO from ClinVar PMID:16199547
- Stat1 (signal transducer and activator of transcription 1): ISO from ClinVar PMID:25741868
- Asah1 (N-acylsphingosine amidohydrolase 1): ISO from ClinVar PMID:25741868
- Rac3 (Rac family small GTPase 3): ISO from ClinVar PMID:25741868
- Dhdds (dehydrodolichyl diphosphate synthase subunit): ISO from ClinVar PMID:25741868
- Pura (purine rich element binding protein A): ISO from ClinVar PMID:25741868
- Wwox (WW domain-containing oxidoreductase): ISO from ClinVar PMID:25741868
- Drd2 (dopamine receptor D2): ISO from ClinVar PMID:25741868
- Kcnd3 (potassium voltage-gated channel subfamily D member 3): ISO from ClinVar PMID:25741868
- Gnb1 (G protein subunit beta 1): ISO from ClinVar PMID:19344873
- Adcy5 (adenylate cyclase 5): ISO from ClinVar PMID:24700542
- Tbc1d24 (TBC1 domain family, member 24): ISO from ClinVar PMID:24033266
- Med12 (mediator complex subunit 12): ISO from ClinVar PMID:25741868
- Rnu12 (RNA, U12 small nuclear): ISO from ClinVar PMID:25741868
- Slc6a1 (solute carrier family 6 member 1): ISO from ClinVar PMID:25741868
- Cnksr2 (connector enhancer of kinase suppressor of Ras 2): ISO from ClinVar PMID:25741868
- Kcnc1 (potassium voltage-gated channel subfamily C member 1): ISO from ClinVar PMID:25401298
- Atp1a3 (ATPase Na+/K+ transporting subunit alpha 3): ISO from ClinVar PMID:25741868
- Mboat7 (membrane bound acylglycerophosphatidylinositol O-acyltransferase MBOAT7): ISO from ClinVar PMID:25741868
- Vldlr (very low density lipoprotein receptor): ISO from ClinVar PMID:25741868
- Ercc4 (ERCC excision repair 4, endonuclease catalytic subunit): ISO from ClinVar PMID:20221251
- Rtn4ip1 (reticulon 4 interacting protein 1): ISO from ClinVar PMID:28492532
- Gria3 (glutamate ionotropic receptor AMPA type subunit 3): ISO from ClinVar PMID:20716669
- Kcnd1 (potassium voltage-gated channel subfamily D member 1): ISO from ClinVar PMID:25741868
- Atm (ATM serine/threonine kinase): ISO from ClinVar PMID:11889466

Genes annotated directly: ISO from ClinVar (9):
Aff2 Afg3l2 Ank2 Ddx3x Nhlrc1 Scn2a Sema6b Smarce1 Syt1

Further genes annotated to more specific terms (98):
Abca2, Actb, Adra2b, Atn1, Brat1, Brd2, Cacna1b, Cacna1g, Cacnb4, Caprin1, Cars2, Cdh1, Cers1, Chrna2, Chrna7, Cic, Cilk1, Clcn2, Cln3, Cln5, Cln6, Cntn2, Cstb, Diras1, Dnajc5,
Dnm1, Efhc1, Epm2a, Fbn2, Fbxl3, Fmr1, Foxp1, Gabra1, Gjb1, Gosr2, Hcn1, Hnrnpu, Il1a, Il1b, Iqsec2, Jmjd1c, Jrk, Kars1, Kcnd2, Kcnh8, Kctd7, Kif5a, Kit, Limk1, Lmnb2,
Marchf6, Mc4r, Med11, Med27, Med29, Mocs2, mt-Cytb, mt-Nd6, Myt1l, Neu1, Nkx2-5, Nol3, Nprl3, Optn, Pmp22, Pomc, Ppp2r5d, Prdm8, Prickle1, Prickle2, Prkd1, Prnp, Rapgef2, Rbfox1, Sacs,
Samd12, Scarb2, Scn1a, Scn1b, Scn3a, Scn9a, Scnn1b, Serpinb7, Serpini1, Setd1b, Setd2, Sf1, Slc25a22, Slc7a6os, Snx27, Srgap2, Stard7, Stxbp1, Tnrc6a, Tpp1, Tsc1, Twnk, Yeats2
